Organism: Arabidopsis thaliana
Source: Gene Ontology annotations
Aspect: biological process
Evidence codes: IEA electronic annotation

Genes annotated directly: involved in, IEA (11):
- AT3G30390
- AT3G56200
- SIAR1 (nodulin MtN21 /EamA-like transporter family protein)
- AT5G65990
- AT5G40670 (PQ-loop repeat family protein / transmembrane family protein)
- AT2G42005
- ANT1 (aromatic and neutral transporter 1)
- AT5G38820
- AT4G38250
- AT1G80510
- AT2G40420

Further genes annotated to more specific terms (17):
AAP1, AAT1, AT3G01760, BAC2, BAT1, BOU, CAT4, CAT5, CAT8, DIT2.1, DiT2.2, LCD1, LHT1, MBAC1, RER1, UMAMIT14, UMAMIT44

GO term: L-alpha-amino acid transmembrane transport
The directed movement of L-alpha-amino acid across a membrane by means of some agent such as a transporter or a pore.
Identifier: GO:1902475
Parent terms: is a amino acid transmembrane transport; is a L-amino acid transport; is a carboxylic acid transmembrane transport
Child terms with annotated genes: L-glutamate transmembrane transport (9); L-aspartate transmembrane transport (1); L-histidine transmembrane transport (5); L-ornithine transmembrane transport (5); L-lysine transmembrane transport (6); L-valine transmembrane transport (1); L-glutamine import across plasma membrane (2); L-arginine transmembrane transport (3)
